Organism: Schizosaccharomyces pombe
Source: Gene Ontology annotations
Aspect: biological process
Evidence codes: IMP mutant phenotype

Genes annotated directly (4):
- rad3 (ATR checkpoint kinase Rad3): involved in, IMP PMID:21084840
- cdc2 (cyclin-dependent protein kinase Cdk1/Cdc2): involved in, IMP PMID:7498766
- tel1 (ATM checkpoint kinase): involved in, IMP PMID:21084840
- mek1 (meiosis-specific serine/threonine protein kinase): involved in, IMP PMID:21084840

GO term: positive regulation of initiation of premeiotic DNA replication
Any process that activates or increases the frequency, rate or extent of initiation of premeiotic DNA replication.
Identifier: GO:1904514
Synonyms: positive regulation of premeiotic DNA replication initiation; up regulation of initiation of premeiotic DNA replication; up regulation of premeiotic DNA replication initiation; up-regulation of initiation of premeiotic DNA replication; up-regulation of premeiotic DNA replication initiation; upregulation of initiation of premeiotic DNA replication
Parent terms: is a positive regulation of nuclear cell cycle DNA replication; is a positive regulation of DNA-templated DNA replication initiation; is a regulation of initiation of premeiotic DNA replication; is a positive regulation of reproductive process
Regulates: positively regulates meiotic DNA replication initiation
